Organism: Sus scrofa
Source: Gene Ontology annotations
Aspect: biological process
Evidence codes: IEA electronic annotation

Genes annotated directly (3):
- TAP1 (transporter 1, ATP binding cassette subfamily B member): involved in, IEA
- TAP2 (transporter 2, ATP binding cassette subfamily B member): involved in, IEA
- TAPBP (TAP binding protein): involved in, IEA

Further genes annotated to more specific terms (8):
- A0A287A642
- ULBP1 (UL16 binding protein 1)
- K7GLN3
- A0A287B6K9
- AZGP1 (alpha-2-glycoprotein 1, zinc-binding)
- A0A286ZLI7
- LOC106508817 (retinoic acid early transcript 1E-like)
- LOC100521998 (retinoic acid early transcript 1E-like)

GO term: antigen processing and presentation of endogenous peptide antigen via MHC class I
The process in which an antigen-presenting cell expresses a peptide antigen of endogenous origin on its cell surface in association with an MHC class I protein complex. The peptide antigen is typically, but not always, processed from a whole protein. Class I here refers to classical class I molecules.
Identifier: GO:0019885
Synonyms: endogenous peptide antigen processing and presentation via MHC class I
Parent terms: is a antigen processing and presentation of peptide antigen via MHC class I; is a antigen processing and presentation of endogenous peptide antigen
Child terms with annotated genes: antigen processing and presentation of endogenous peptide antigen via MHC class I via ER pathway (8)
